Organism: Drosophila melanogaster
Source: GTRD 18.06
Method: at least one ChIP-seq meta-cluster of the factor in the promoter, -1000 to +100 bp from the transcription start site

Bound genes (4):
- Cdc50 (Cell division cycle 50)
- FBgn0040237
- gwl (greatwall)
- woc (without children)

Factor: sim (single-minded)
